Organism: Homo sapiens
Source: Harmonizome
Gene-disease associations curated from genetic association studies

HTR5A (depression, psychosis and antipsychotic response; disease cluster belonging to disease group psych (Genetic Association Database))
OR10C1, OR12D2, OR2H2, OR5V1 (female preferences for male odors; disease cluster belonging to disease group other (Genetic Association Database))
ACP1, HP (epilepsy, generalized; epilepsy, tonic-clonic; disease cluster belonging to disease group neurological (Genetic Association Database))
HFE (hereditary hemochromatosis in african americans.; disease cluster belonging to disease group other (Genetic Association Database))
BDNF (amnesia, transient global)
HLA-DRB1 (hepatitis a; hepatitis, autoimmune; disease cluster belonging to disease group unknown (Genetic Association Database))
KCNQ1 (jervell and lange-nielsen syndrome)
AGT (serum concentrations of creatinine; disease cluster belonging to disease group metabolic (Genetic Association Database))
COL8A2, IL23R, SLC4A11, TCF4, ZEB1 (fuchs' endothelial dystrophy; A corneal dystrophy characterized by accumulation of focal outgrowths (guttae) and thickening of Descemet's membrane, leading to corneal edema and loss of vision. (Human Disease Ontology, DOID_11555))
APOE (epilepsy, complex partial)
MTHFR (colonic neoplasms; disease progression; disease cluster belonging to disease group cancer (Genetic Association Database))
TAF1 (thrombin activatable fibrinolysis inhibitor; disease cluster belonging to disease group hematological (Genetic Association Database))
EDN1, TNF (hypertension; cirrhosis; disease cluster belonging to disease group cardiovascular (Genetic Association Database))
SNAP25 (endogenous psychoses; disease cluster belonging to disease group unknown (Genetic Association Database))
JAK2 (genomic instability; myeloproliferative disorders; disease cluster belonging to disease group unknown (Genetic Association Database))
VEGFA (atrophy; choroidal neovascularization; macular degeneration; disease cluster belonging to disease group vision (Genetic Association Database))
CDKN2A, MC1R (melanoma, cutaneous; disease cluster belonging to disease group cancer (Genetic Association Database))
FCRL3, HLA-B (behcet syndrome; eye diseases;; disease cluster belonging to disease group immune (Genetic Association Database))
IL10 (hepatitis b; hepatitis c; disease cluster belonging to disease group infection (Genetic Association Database))
APOE (age-associated memory impairment (aami); disease cluster belonging to disease group aging (Genetic Association Database))
MMP3 (intracranial arteriovenous malformation; intracranial arteriovenous malformations; disease cluster belonging to disease group cardiovascular (Genetic Association Database))
KLC1 (hypertension; leukoaraiosis; disease cluster belonging to disease group cardiovascular (Genetic Association Database))
COMT (cognition, prefrontal; disease cluster belonging to disease group normalvariation (Genetic Association Database))
CTLA4 (asthma; dermatitis and eczema; rhinitis; disease cluster belonging to disease group immune (Genetic Association Database))
ABCA4 (cone-rod dystrophy; A retinal degeneration that is an inherited progressive disease that causes deterioration of the cone and rod photoreceptor cells and often results in blindness. (Human Disease Ontology, DOID_0050572))
CCL5, IL4 (asthma. atopy; disease cluster belonging to disease group immune (Genetic Association Database))
NR0B2 (birthweight adiposity; disease cluster belonging to disease group metabolic (Genetic Association Database))
F2, F5, MTHFR (inflammatory bowel disease, nos; inflammatory bowel diseases; thromboembolism; disease cluster belonging to disease group unknown (Genetic Association Database))
ACE, AGT, AGTR1 (edema; nephrotic syndrome; disease cluster belonging to disease group unknown (Genetic Association Database))
CAPN10 (hirsutism; Abnormally increased hair growth referring to a male pattern of body hair (androgenic hair). (Human Phenotype Ontology, HP_0001007))

Collection: GAD Gene-Disease Associations
